HPAC
Homo sapiens, Harmonizome dataset COSMIC Cell Line Gene CNV Profiles

Set type: cell line
Association: gene-cell line associations by copy number variation of gene across cell lines
Measurement: copy number variation by microarray

Low copy number (4):
- TPTE (transmembrane phosphatase with tensin homology)
- OR52N5 (olfactory receptor family 52 subfamily N member 5)
- OR51A4 (olfactory receptor family 51 subfamily A member 4)
- OR52N1 (olfactory receptor family 52 subfamily N member 1)
